Gene set: cubitus valgus
Species: Homo sapiens
Database: Harmonizome dataset HPO Gene-Disease Associations
Description: Abnormal positioning in which the elbows are turned out. (Human Phenotype Ontology, HP_0002967)
Link: http://compbio.charite.de/hpoweb/showterm?id=HP:0002967
Set type: phenotype
Association: gene-phenotype associations by mapping disease genes to disease phenotypes
Measurement: association by data aggregation

Genes (22):
ABCD3, BCOR, BRAF, CHST3, CLCF1, EVC, EVC2, FGF9, GJA1, KRAS, LMX1B, MAP2K1, MAP2K2, NF1, NOG, PEX1, PEX5, PTPN11, RAF1, SIL1, SOS1, VPS13B
